Compound: VITAMIN B6
Species: Homo sapiens
Database: DGIdb

Targets (6):
- CBS (cystathionine beta-synthase): NCI
- DDC (dopa decarboxylase): TTD
- HP (haptoglobin): NCI
- NTRK1 (neurotrophic receptor tyrosine kinase 1): NCI
- TNF (tumor necrosis factor): NCI
- VWF (von Willebrand factor): NCI
